# determination of left/right asymmetry in nervous system

Organism: Rattus norvegicus
Source: Gene Ontology annotations
Aspect: biological process
Evidence codes: ISO sequence orthology

The establishment of the nervous system with respect to the left and right halves.

Genes annotated directly (2):
- Dnah11 (dynein, axonemal, heavy chain 11): acts upstream of or within, ISO
- Zic3 (Zic family zinc finger 3): involved in, ISO

Identifier: GO:0035545
Parent terms: is a determination of left/right symmetry; part of nervous system development
